Organism: Macaca mulatta
Source: Gene Ontology annotations
Aspect: molecular function
Evidence codes: IBA biological aspect of ancestor; IEA electronic annotation

Genes annotated directly: enables, IEA (10):
- DNAJB1 (DnaJ heat shock protein family (Hsp40) member B1)
- DNAJB4 (DnaJ heat shock protein family (Hsp40) member B4)
- DNAJB6 (DnaJ heat shock protein family (Hsp40) member B6)
- DNAJC1 (DnaJ heat shock protein family (Hsp40) member C1)
- DNAJC10 (DnaJ heat shock protein family (Hsp40) member C10)
- DNAJC2 (DnaJ heat shock protein family (Hsp40) member C2)
- GTF2H4 (general transcription factor IIH subunit 4)
- LOC716654 (torsin A interacting protein 2)
- STEEP1 (STING1 ER exit protein 1)
- TOR1AIP1 (torsin 1A interacting protein 1)

Genes annotated directly: enables, IBA; IEA (9):
- ATP1B2
- HSCB (HscB mitochondrial iron-sulfur cluster cochaperone)
- AHSA2
- AHSA1
- DNAJA2 (DnaJ heat shock protein family (Hsp40) member A2)
- ATP1B1
- ATP1B3
- DNAJA1 (DnaJ heat shock protein family (Hsp40) member A1)
- DNAJB2 (DnaJ heat shock protein family (Hsp40) member B2)

Genes annotated directly: enables, IBA (4):
DNAJC19, DNAJA4, DNAJC15, ATP4B

GO term: ATPase activator activity
Binds to and increases the activity of an ATP hydrolysis activity.
Identifier: GO:0001671
Synonyms: ATPase stimulator activity
Parent terms: is a molecular function activator activity
